phosphatidylinositol 3-kinase regulatory subunit binding
Gallus gallus, Gene Ontology annotations

Binding to a regulatory subunit of phosphatidylinositol 3-kinase. The regulatory subunit associates with the catalytic subunit to regulate both its activity and subcellular location.

Identifier: GO:0036312
Synonyms: PI3K regulatory subunit binding
Parent terms: is a phosphatidylinositol 3-kinase binding
Aspect: molecular function
Evidence codes: IBA biological aspect of ancestor; IEA electronic annotation; ISS sequence or structural similarity

Genes annotated directly (2):
- PIK3AP1 (phosphoinositide-3-kinase adaptor protein 1): enables, ISS; IBA
- PTPN13 (protein tyrosine phosphatase, non-receptor type 13): enables, IBA; IEA

Genes annotated directly: enables, IEA (6):
PIK3R1 DAB2IP PIK3R2 CD2AP SACK1B FAM83A
